Transcription factor: FOXI1 (forkhead box I1)
Species: Homo sapiens
Database: ChEA3 tissue library, prostate
Content: genes co-expressed with the factor in samples of this tissue

Co-expressed genes (300):
ATP6V1G3 SBK2 PLSCR5 ASCL4 DMRT2 ATP6V0A4 GPRC6A RP5-831C21.1 FRMD7 FMO1 RP11-420K14.2 BRINP2 KRTAP5-8 RP11-451F20.1 ATP6V1B1 RP11-420O16.2 ATP6V1C2 CYP3A7 PCDH8P1 GRB14 PYY KERA MAG OVOL3 FBN3
RP11-321E2.10 LEUTX STK32A ATP6V0D2 ZNF521 RP11-432M8.17 RP11-432M8.11 FGF16 TNMD CCKBR PAK5 KIT IGKV3D-7 PRAMEF4 ASCL3 OLIG3 BARX2 HSFY4P SOSTDC1 DMRT3 RP11-321E2.13 RBP1 HOXC11 WNT6 RP11-63E5.1
RP11-109N23.6 AL590762.7 CDKAL1 OXGR1 RP11-561N12.5 RP11-420K14.3 ADAMTS18 STK31 POU4F1 MYCN ADAMTS19 KHDC1P1 RP11-432M8.8 STAC2 PRAMEF6 LYPD1 TAC3 GLDC AMBN ALDH1A1 TRIM43CP PRAMEF5 CTD-2545M3.6 CALHM3 TRIM43
DGKI CLDN6 NPY1R TRIM43B OR7E5P EFHD1 PTDSS2 PRAMEF2 RP11-358N4.6 RPS26P4 KHDC1L CCKAR RFPL4B PRR22 PLCB2 CABLES1 TMEM100 AC018641.7 IGKV2OR2-10 GJB7 RCOR2 PROM1 CCNO DSG4 SMTNL2
ST3GAL6 GNB3 PLEKHJ1 MBD3L3 RP1-228P16.1 BAX SLC6A12 KRT8P34 PDE1C TNNC2 HPDL RP4-738P11.4 SLC5A6 H2BW2 CEMP1 INSRR OR5G3 PTCHD3P2 HOXC10 PRAMEF28P GPRC5B CLDN22 ATF5 KLK12 NAT14
GABRB2 ARSH PRAMEF9 TRIM51 TLDC2 BNIP3P17 CENPV RP11-336N8.4 IGHVII-60-1 TFCP2L1 CENPW SLC30A3 MRPL40P1 GSTA3 FANCL FABP3P2 RP11-848P1.7 HRH3 RP11-554D14.4 RP11-746P2.3 AC004556.1 BNIP3P9 TMSB4XP8 RP11-432M8.13 ATP5F1AP8
HSD11B2 LGR5 PUS1 BAALC TMEM185A SYNPR MAD2L2 MTFP1 AC006539.2 TOMM40 PRSS30P SOX2 TRIM49 PRAMEF33 CLCN2 SNRPA MEX3A KLK13 LHX9 LIN28B NYNRIN ARHGAP18 TRIM53AP TRIM49C CIMIP1
CALHM1 ARHGEF19 MRPS34 MACROH2A2 ZBED10P TEAD2 DUX4L7 LSM7 TMPRSS13 RP11-690G19.4 NREP SYK HNRNPCL3 RP13-228J13.5 KCNJ4 NT5DC2 ANK2 LOC102724560 C7orf33 RP11-639F1.2 CLN6 METTL3 IGKV1-37 CYP3A7-CYP3A51P HMGN3
LGALS3 RP11-676B18.2 SLC6A16 KDM1A ARMCX2 MRPS9 TGIF2 NPY5R MRPS26 GLRA2 RP11-178C3.8 NFATC4 RP3-425P12.4 CRABP1 UBE2I HEPACAM2 MCIDAS HMX2 NDUFB8 PAFAH1B3 DOK5 ZIC1 GRID2 RPE65 LIMD2
DNAJC5G CTD-2510F5.6 LAMA1 CCNJ SNRPF MRPL27 CNR1 MPST REC8 AC012314.1 AC012314.2 AC012314.3 AC012314.4 AC012314.5 AC012314.6 LL0XNC01-240C2.1 AGPAT4 TBC1D1 KAAG1 PSMC1P5 TAF11 SETD4 ZNF300 SNCA ITPA
TRMU ADM5 COL9A3 FLAD1 IGKV1D-43 NNT PRAMEF14 H2AB1 SARS2 SMO POLR2F ZNF219 GABRP LYPLA2 HAUS1 SLC12A3 PRAMEF25 CMAHP TRMT11 C1orf198 HSPD1P6 SAE1 ATP5MC1 RP11-206P5.2 TIMM13
FTLP16 RHOT2 RP3-461F17.1 SPINK2 ARL9 FAM156B FXYD6P1 TCF3 BCL11A DDX39A RP11-561N12.8 UNCX ATL2 TMSB15B TSPAN6 IGF2BP1 TNFSF8 HNRNPAB FGFR2 PFDN2 GTF3C5 RP11-927P21.4 RPS28P7 MRPL12 DHX30
